Gö 6976
Homo sapiens, DGIdb

Targets (4):
- FLT3 (fms related receptor tyrosine kinase 3): inhibitor; GuideToPharmacology
- JAK2 (Janus kinase 2): JAX-CKB
- PRKCA (protein kinase C alpha): inhibitor; GuideToPharmacology
- PRKD1 (protein kinase D1): inhibitor; GuideToPharmacology
